MON1B
Homo sapiens, Harmonizome dataset Pathway Commons Protein-Protein Interactions

MON1 secretory trafficking family member B.  (NCBI Entrez Gene Database, 22879)

Link: http://www.ncbi.nlm.nih.gov/gene/22879
Set type: interacting protein
Association: protein-protein associations from low-throughput or high-throughput protein-protein interaction data
Measurement: association by data aggregation

Genes (27):
CCAR1, EMD, FOXK1, FYCO1, HNF1A, HNF4A, KIF5B, LANCL2, LMNA, MAP4, MON1A, ONECUT1, RABGEF1, RMC1, RPA1, RPA2, RPA3, SEC23B, SEC24B, TECPR1, TMPO, UBC, VPS11, VPS16, VPS18,
VPS33A, VPS41
